Organism: Caenorhabditis elegans
Source: Gene Ontology annotations
Aspect: biological process
Evidence codes: IGI genetic interaction

Genes annotated directly (1):
- arf-1 (ADP-ribosylation factor 1-like 2): involved in, IGI with ced-3 (happens during embryo development) PMID:22801495

Further genes annotated to more specific terms (16):
ced-7, ced-4, ced-6, egl-1, ceh-34, vha-12, pig-1, eya-1, csp-1, dre-1, csp-3, ced-1, ced-3, csp-2, strd-1, blmp-1

GO term: regulation of apoptotic process involved in development
Any process that modulates the frequency, rate or extent of apoptotic process involved in development.
Identifier: GO:1904748
Synonyms: regulation of apoptotic cell death involved in anatomical structure development; regulation of apoptotic cell death involved in development of an anatomical structure; regulation of apoptotic process involved in anatomical structure development; regulation of apoptotic process involved in development of an anatomical structure; regulation of apoptotic programmed cell death involved in anatomical structure development; regulation of apoptotic programmed cell death involved in development of an anatomical structure
Parent terms: is a regulation of apoptotic process; is a regulation of developmental process
Regulates: regulates apoptotic process involved in development
Child terms with annotated genes: negative regulation of apoptotic process involved in development (3); positive regulation of apoptotic process involved in development (14)
